HNRNPD (heterogeneous nuclear ribonucleoprotein D)
Homo sapiens, RegNetwork

Targets (21):
TNPO1, EXOSC4, PCSK7, GSK3B, PCBP2, SYNCRIP, PABPC1, SREK1, SFN, PCBP1, KLF2, CSDE1, SAFB, LDHA, HNRNPD, IGF2BP2, YBX1, LSM5, SUMO4, UBE2I, PRKACA
